microRNA set: negative regulation of toll-like receptor signaling pathway
Species: Homo sapiens
Database: miEAA, miRPathDB GO Biological process mature

microRNAs (2):
- hsa-miR-125a-5p
- hsa-miR-32-5p
